PMC7733475-41525 2020 159 MOESM11 ESM.xlsx-259 Sig RBP genes-Supplementary Data 10 Differentially Expressed Genes Between The IR Clusters INSR
Homo sapiens, Enrichr library Rummagene kinases

Study: PMC7733475
Set type: gene sets mined from supplementary tables of open-access papers
Resource: https://rummagene.com/

Genes (258):
IPO5, SLC7A5, COL14A1, CLK2, KRI1, ARCN1, TRIM25, POLR2H, CPSF2, CAP1, DIDO1, TCEA1, RNPC3, CLK1, PPP1R8, TIAL1, SRPK3, TSLIG3B, RTF1, ZNF207, PSMC1, ZC3HAV1, MTHFSD, LUC7L3, HNRNPH2,
NUCLEOLIN, ATXN2L, RAP1A, DDX3X, LUC7L, TSEN54, SUGP2, RBMS3, R3HDM1, ANKHD1-EIF4EBP3, EIF4A1, TRMT2A, PPWD1, SMC1A, HLTF, STT3A, FCF1, SRRM2, YWHAB, SFPQ, SARNP, GEMIN5, RRM1, FYTTD1, RBM34,
RBM15B, DYNC1H1, SRSF2, NXF1, PHAX, STXBP1, DNAJC2, SRSF6, SRP72, SNRPA1, SUPT16H, APEH, CWC25, ZMAT2, XRN2, GNL3L, ARHGEF1, CSDE1, AKAP8L, YWHAG, EIF2AK2, FLNB, TRPT1, LRP1, SLU7,
ANXA6, TSEN2, ZC3H11B, SRPRA, ENOX1, PTDSS1, DDX55, YLPM1, CDC42, HADHB, ZCCHC24, SAFB2, MTDH, BUD13, SNTB2, FLNA, MATR3, THRAP3, NOL12, RPL22L1, TRMT1, HNRNPDL, DDOST, XRCC5, ZC3H8,
EIF4G3, ALG13, MRPL15, PTBP2, DAZAP1, CPNE3, NAF1, TCERG1, RBM14-RBM4, SRSF11, RTN4, YWHAZ, CSTF2, EIF4G2, PABPC5, SSB, ARL6IP4, NOL3, TSLIG3A, PRPF4, NOMO2, HUWE1, SRSF5, RBFOX2, ADD1,
EIF4E, TNPO1, PCDHGA9, DYNC1LI1, RAB10, MYO5A, SEC23A, FNDC3B, LSM14A, NOP2, QKI, MFAP1, PRPF39, DDX6, SNRNP70, VIRMA, ETF1, NOMO1, DPYSL2, DDX10, CIRBP, CLK4, SLBP, YWHAQ, DDX17,
ANKHD1, UBFD1, PAFAH1B1, PABPN1, ACAT1, DUS3L, RBPMS2, COASY, DHX34, LSM3, RAB14, ILF3, PCF11, POU5F1, TIA1, EIF5B, DDX51, RBM6, DHX57, DHX29, RBM7, TPM4, UNK, AHNAK, PRKDC,
HSPA8, SNRNP40, GDI2, PDIA6, ZC3H11A, RC3H2, RBM25, ACIN1, DNAJC8, ZRANB2, CAPRIN1, CLK3, PNN, MAT2A, RBM14, API5, ANXA1, MBNL2, ADARB1, NMD3, HNRNPLL, RBM5, TFAM, CHTOP, DDX1,
SYNE1, PABPC4L, G3BP1, MACF1, TNS1, DDX47, CANX, PRPF40B, EIF2S1, MCM6, ZCCHC8, DMGDH, KCTD12, U2AF1L4, HNRNPH1, TRA2A, CSTF1, ESRP2, BCAS2, GANAB, RBM39, NOMO3, HNRNPR, S100A4, U2AF1,
SRRT, POU5F1B, PARK7, NUP160, STAU2, PGAM1, PTCD3, PRR3, IQGAP1, RDX, RBM33, HNRNPK, PAFAH1B2, ZNHIT6, NUP42, NAA15, MDH1, SPTAN1, SNW1, PSMA6, SNRNP48, CELF6, ACTN1, PRMT5, MAPRE1,
PGAM4, PGD, DDX56, GTPBP10, PRPF3, SF3A3, MAP4, ZFC3H1
